Kinase: EPHA8 (EPH receptor A8)
Organism: Homo sapiens
Source: KEA3, HIPPIE library
Content: binding partners from HIPPIE

Interacting proteins (20):
- ANKS1B (ankyrin repeat and sterile alpha motif domain containing 1B)
- HSCB (HscB mitochondrial iron-sulfur cluster cochaperone)
- DARS2 (aspartyl-tRNA synthetase 2, mitochondrial)
- EFNA5 (ephrin A5)
- PKM (pyruvate kinase M1/2)
- ZNF746 (zinc finger protein 746)
- CBL (Cbl proto-oncogene)
- ENDOG (endonuclease G)
- ABL1 (ABL proto-oncogene 1, non-receptor tyrosine kinase)
- PIK3CG (phosphatidylinositol-4,5-bisphosphate 3-kinase catalytic subunit gamma)
- PSMC5 (proteasome 26S subunit, ATPase 5)
- ANKS1A (ankyrin repeat and sterile alpha motif domain containing 1A)
- EFNA4 (ephrin A4)
- FYN (FYN proto-oncogene, Src family tyrosine kinase)
- AK4 (adenylate kinase 4)
- EFNA1 (ephrin A1)
- G3BP1 (G3BP stress granule assembly factor 1)
- EPHA8 (EPH receptor A8)
- PTPRD (protein tyrosine phosphatase receptor type D)
- LRRK1 (leucine rich repeat kinase 1)
